# encephalitis

Organism: Rattus norvegicus
Source: Alliance of Genome Resources disease annotations
Evidence codes: IDA direct assay; IEA electronic annotation; IEP expression pattern

A brain disease that is characterized as an acute inflammation of the brain with flu-like symptoms.

Associated genes (15):
- Abcb1a (ATP binding cassette subfamily B member 1A): marker, IEP PMID:12746221
- Cdk4 (cyclin-dependent kinase 4): implicated via orthology, IEA based on CAK1 (Sce)
- Cdk6 (cyclin-dependent kinase 6): implicated via orthology, IEA based on CAK1 (Sce)
- Cxcl10 (C-X-C motif chemokine ligand 10): marker, IEP PMID:18405324
- Il1b (interleukin 1 beta): marker, IEP PMID:16006567
- Il1rn (interleukin 1 receptor antagonist): marker, IEP PMID:15020061
- Mbp (myelin basic protein): marker, IEP PMID:23245577
- Nefh (neurofilament heavy chain): marker via orthology, IEA based on NEFH (Hsa)
- Nefl (neurofilament light chain): marker via orthology, IEA based on NEFL (Hsa)
- Nfkbia (NFKB inhibitor alpha): marker, IEP PMID:16006567
- Ngb (neuroglobin): marker, IEP PMID:19842562
- Rela (RELA proto-oncogene, NF-kB subunit): implicated, IDA PMID:16006567
- Rnh1 (ribonuclease/angiogenin inhibitor 1): implicated via orthology, IEA based on RNH1 (Hsa)
- Syf2 (SYF2 pre-mRNA-splicing factor): marker, IEP PMID:24301298
- Tnf (tumor necrosis factor): marker, IEP PMID:16006567

Further genes annotated to more specific terms (14):
- Ace (angiotensin I converting enzyme)
- Aif1 (allograft inflammatory factor 1)
- Becn1 (beclin 1)
- Ccr5 (C-C motif chemokine receptor 5)
- Cd40 (CD40 molecule)
- Cd40lg (CD40 ligand)
- E2f1 (E2F transcription factor 1)
- Ifnl1 (interferon, lambda 1)
- Kir3dl1 (killer cell immunoglobulin like receptor, three Ig domains and long cytoplasmic tail 1)
- Mmp9 (matrix metallopeptidase 9)
- Rfc1 (replication factor C subunit 1)
- S100b (S100 calcium binding protein B)
- Traf3 (Tnf receptor-associated factor 3)
- Tyrobp (transmembrane immune signaling adaptor Tyrobp)

Identifier: DOID:9588
Synonyms: brain inflammation; Rasmussen's Syndrome; Rasmussen encephalitis; Rasmussen syndrome
Parent terms: is a Inflammation; is a brain disease
Child terms with annotated genes: meningoencephalitis (1); Infectious Encephalitis (14)
